Organism: Homo sapiens
Source: DisGeNET, all sources
Class: Neoplastic Process

Score 0.3 or more (2):
- RET (ret proto-oncogene)
- HPGD (15-hydroxyprostaglandin dehydrogenase)

Score below 0.1, mostly text-mined (79):
CALCA TP53 BRAF ERBB2 MLH1 SMARCB1 CD274 BRCA1 LMNA MSH2 PTGS2 CCND1 BCL2 BNIP3 CA9 CALB2 TNFRSF8 CDX2 CTNNB1 EGF EGFR ESR1 F9 FABP1 FGF3
G6PD GHRHR GTF2H1 NRG1 HK2 HSP90AA1 ICAM1 IDO1 KRAS TACSTD2 MME MMP3 MRC1 MT-CO2 PCNA SLC26A4 PPARG TAS2R38 PTCH1 PTGS1 PTPN6 RPE65 SHMT1 SPN SST
STK11 TG NKX2-1 TMPO TNF TPO TSHR TWIST1 UVRAG WNT1 PAX8 CCDC6 ARID1A TP63 SQSTM1 KHDRBS1 CKAP4 SEC14L2 NUP62 PHGDH PSAT1 DCTN4 ERBIN INTS2 MIB1
MAP1LC3B MAP1LC3A MTCO2P12 LOC110806263

Disease: Medullary carcinoma
UMLS: C0206693
